Phenotype: resistance to chemicals: increased (hydrogen chloride, pH 2.4))
Species: Saccharomyces cerevisiae S288C
Database: Saccharomyces Genome Database phenotype annotations
Parent terms: is a resistance to chemicals: increased

Genes whose perturbation gives this phenotype (48):
- ACE2 (DNA-binding transcription factor ACE2): null, systematic mutation set PMID:16911514
- AIM4 (Aim4p): null, systematic mutation set PMID:16911514
- ATG32 (mitophagy protein ATG32): null, systematic mutation set PMID:16911514
- ATP4 (F1F0 ATP synthase subunit 4): null, systematic mutation set PMID:16911514
- BSC5 (Bsc5p): null, systematic mutation set PMID:16911514
- BUD4 (Bud4p): null, systematic mutation set PMID:16911514
- CCZ1 (Ccz1p): null, systematic mutation set PMID:16911514
- CIS1 (Cis1p): null, systematic mutation set PMID:16911514
- DDC1 (Ddc1p): null, systematic mutation set PMID:16911514
- EGT2 (Egt2p): null, systematic mutation set PMID:16911514
- FUN19 (Fun19p): null, systematic mutation set PMID:16911514
- GIP4 (protein phosphatase regulator GIP4): null, systematic mutation set PMID:16911514
- GTA1 (Gta1p): null, systematic mutation set PMID:16911514
- GTT2 (glutathione transferase GTT2): null, systematic mutation set PMID:16911514
- IRC8 (Irc8p): null, systematic mutation set PMID:16911514
- IST1 (Ist1p): null, systematic mutation set PMID:16911514
- MAK10 (Mak10p): null, systematic mutation set PMID:16911514
- MIY2 (ubiquitinyl hydrolase 1): null, systematic mutation set PMID:16911514
- MNN5 (alpha-1,2-mannosyltransferase MNN5): null, systematic mutation set PMID:16911514
- NBA1 (Nba1p): null, systematic mutation set PMID:16911514
- NEW1 (New1p): null, systematic mutation set PMID:16911514
- NPC2 (sterol transporter): null, systematic mutation set PMID:16911514
- OAF1 (oleate-activated transcription factor OAF1): null, systematic mutation set PMID:16911514
- RBD2 (putative rhomboid protease RBD2): null, systematic mutation set PMID:16911514
- RIM9 (Rim9p): null, systematic mutation set PMID:16911514
- RPL38 (60S ribosomal protein eL38 RPL38): null, systematic mutation set PMID:16911514
- RTG3 (Rtg3p): null, systematic mutation set PMID:16911514
- SCW10 (putative family 17 glucosidase): null, systematic mutation set PMID:16911514
- SGF11 (SAGA histone acetyltransferase complex subunit SGF11): null, systematic mutation set PMID:16911514
- SIS2 (phosphopantothenoylcysteine decarboxylase complex subunit SIS2): null, systematic mutation set PMID:16911514
- STP4 (Stp4p): null, systematic mutation set PMID:16911514
- SVF1 (Svf1p): null, systematic mutation set PMID:16911514
- SYN8 (syntaxin): null, systematic mutation set PMID:16911514
- TOS6 (Tos6p): null, systematic mutation set PMID:16911514
- TRE1 (Tre1p): null, systematic mutation set PMID:16911514
- UBC13 (E2 ubiquitin-conjugating protein UBC13): null, systematic mutation set PMID:16911514
- UPA2 (putative methyltransferase): null, systematic mutation set PMID:16911514
- VAC17 (Vac17p): null, systematic mutation set PMID:16911514
- WHI5 (transcriptional repressor WHI5): null, systematic mutation set PMID:16911514
- YAL045C: null, systematic mutation set PMID:16911514
- YAP3 (Yap3p): null, systematic mutation set PMID:16911514
- YJL206C (uncharacterized protein): null, systematic mutation set PMID:16911514
- YME2 (Yme2p): null, systematic mutation set PMID:16911514
- YML082W (putative cystathionine gamma-synthase): null, systematic mutation set PMID:16911514
- YOR289W (uncharacterized protein): null, systematic mutation set PMID:16911514
- YPK1 (serine/threonine protein kinase YPK1): null, systematic mutation set PMID:16911514
- YSA1 (ADP-ribose diphosphatase): null, systematic mutation set PMID:16911514
- ZUO1 (zuotin): null, systematic mutation set PMID:16911514
